Organism: Saccharomyces cerevisiae
Source: YeastEnrichr library GO Biological Process 2018
Set type: genes annotated to a Gene Ontology biological process

Genes (37):
- SMC6 (DNA repair protein SMC6)
- YKU70 (ATP-dependent DNA helicase YKU70)
- RFA3 (Rfa3p)
- RAD6 (E2 ubiquitin-conjugating protein RAD6)
- RSC2 (Rsc2p)
- MMS22 (Mms22p)
- DOT1 (histone methyltransferase DOT1)
- MEC3 (Mec3p)
- SNF5 (Snf5p)
- MRE11 (MRX complex nuclease subunit)
- CTF18 (Ctf18p)
- BRE1 (E3 ubiquitin-protein ligase BRE1)
- RFA2 (Rfa2p)
- MGM101 (Mgm101p)
- SEM1 (proteasome regulatory particle lid subunit SEM1)
- PDS1 (securin)
- CSM2 (Csm2p)
- NSE1 (Smc5-Smc6 complex subunit NSE1)
- YKU80 (ATP-dependent DNA helicase YKU80)
- PPH3 (phosphoprotein phosphatase PP4 catalytic subunit PPH3)
- RAD52 (recombinase RAD52)
- DPB11 (protein kinase activating protein DPB11)
- RAD50 (MRX complex DNA-binding subunit)
- MPH1 (3'-5' DNA helicase)
- RAD1 (ssDNA endodeoxyribonuclease RAD1)
- XRS2 (Xrs2p)
- SHU1 (Shu1p)
- DDC1 (Ddc1p)
- RAD59 (Rad59p)
- SMC5 (DNA repair ATPase SMC5)
- PSY3 (Psy3p)
- ESC2 (Esc2p)
- RFA1 (replication factor A subunit protein RFA1)
- MMS1 (Mms1p)
- SHU2 (Shu2p)
- ELG1 (Elg1p)
- SGS1 (ATP-dependent DNA helicase SGS1)

Gene set: recombinational repair (GO:0000725)
